# Dystrophin-related proteins (DYS-REL)

Organism: Drosophila melanogaster
Source: FlyBase gene groups

Members (2):
- Dyb (Dystrobrevin)
- Dys (Dystrophin)

Identifier: FBgg0000480
